hsa-miR-548ab
Homo sapiens, Harmonizome dataset TargetScan Predicted Conserved microRNA Targets

Link: http://www.targetscan.org/cgi-bin/targetscan/vert_70/targetscan.cgi?mirg=hsa-miR-548ab
Set type: microRNA
Association: target gene-microRNA associations predicted using conserved miRNA seed sequences
Measurement: association by computational motif search

Genes (665):
ANKH, NTF3, HECA, WDR47, NR3C2, ARHGAP42, SDF4, ZDHHC20, DBI, NOTUM, LACTB2, SETD2, MAB21L2, CECR2, U2AF2, LRRC4B, BEND7, NFAT5, MOSPD1, GPR155, OAZ1, ME1, ADGRB3, BTG2, PPARG,
CEP120, SRI, ACTN4, RALA, UBE2A, EPHA3, UQCRB, CCDC117, TOLLIP, LEF1, NFKB1, CLIP4, NCOA5, RPS6KA6, HMGN2, CSNK1E, MIER1, TLK2, LRRTM3, TOR1AIP1, SON, POPDC1, BTC, MAPK6, SLC6A14,
CELF1, RAB1A, ANAPC1, ANKRD10, METAP1, CNIH1, MMUT, ACSL6, IGSF11, DDIT4, CCNT2, STYX, TCEAL8, RHOBTB1, SPTBN1, MKLN1, BTG3, RETREG1, RHOT1, TMF1, GCC2, FOXA1, LARP4, RALGPS1, ARID2,
FCGR2B, C6orf89, MAST3, CHD9, HTR4, FAM135A, PRRC1, CCNA2, KLF15, MYCN, ZNF654, TAF4, C8orf34, CBX3, ACAP2, TMEM135, MKRN2, FAM114A1, RGPD8, PIGX, PREX1, MAML1, RGPD4, ATXN2, LMX1A,
KLHL36, SH3BGRL, UBE4A, CDH17, FAM193B, CCNB1, PIAS3, POLR2H, LRP1B, RRAGD, TCF12, TTC13, TUT7, PRPF40A, PARP8, BCL2L2, TCAF1, IRS1, NAA15, PIAS1, MECP2, PITX2, FZD7, LYSMD4, MIDEAS,
ETF1, SPOCK3, DLGAP2, ZNF608, SOX18, SREK1, ZBTB11, ATXN2L, GABPA, MEIS2, NRXN1, NIPA2, PRKCI, TXLNG, PAIP2B, ARMCX3, MRPS23, XPNPEP3, FLT1, RESF1, ILF3, TXNDC15, LHX2, AHSA2P, PXDN,
MAFB, RMND5A, BAZ2B, CDC42BPB, SLC24A3, SEC61A2, ADK, ATXN7, ADARB1, RGS7BP, PPP1R27, CNR1, LRIG1, OSBPL2, MBNL2, ABHD2, HIVEP2, U2SURP, GNA13, CCP110, ASXL2, THSD7A, PROM1, ASCL1, GRB10,
CHTOP, RIMS1, FAXC, EGR1, ZCCHC10, NAV3, BMI1, CAV1, TRPC1, ZNF395, COMMD3-BMI1, KHSRP, TCF24, ELOA, RFC5, NEGR1, IVNS1ABP, SEMA3C, BOD1L1, CAMSAP2, ADAMTS17, FAM133A, LSAMP, SOX14, GTF2E2,
GNPTAB, FLYWCH2, PIGW, ZNF503, ZCCHC8, EP300, ARL6IP6, SOX5, SLC30A5, REV3L, EEA1, MAGT1, DIS3, HMBOX1, ZFTA, RYR3, KLF9, SESTD1, TOMM20, SFMBT2, NEDD4L, PROSER1, SRSF3, ELL2, JAZF1,
PPP4R4, PPP1R2, ZDHHC21, TMEM255A, DLG5, DMC1, UBQLN2, TTC39C, PAPOLG, CRACD, HNRNPDL, ANP32B, SMCHD1, GPD2, KRIT1, CHD5, JARID2, PTPRG, NUDT21, RAB2A, ZCCHC14, TM9SF3, MTF1, CYP3A4, SPAG9,
TOP2A, ANGEL2, PEX11B, FAM13B, TMED7, TNKS2, CACNA2D3, TIMM17A, SECISBP2L, FGF5, DVL3, KITLG, S1PR1, CLCA2, BRD1, FMNL2, MATR3, PRKAG2, FLRT3, DIP2B, RASSF8, PLEKHA8, FOXG1, UGDH, TRA2B,
MCC, OSR1, NLK, CPSF6, HOXB3, MBNL1, NFYB, PRNP, BRD3, NEFM, TADA1, ARCN1, DSTN, SMAD1, GK, CEP350, YME1L1, MKX, PDCD6, SH2D1A, MAML3, SAMTOR, IL7, RGMB, HOXB8,
SUPT7L, GRIP1, CDIN1, CD81, RAB6B, SERBP1, PPP5C, ZSWIM6, RIC1, OTUD6B, ADAMTS9, DOCK2, IPMK, PLPP5, HYCC1, TFAP2A, SMOC2, PRDM1, ZFYVE26, STAT3, IGSF3, LRP2, CHURC1, SLC1A3, ADAMTS1,
RHOBTB3, PCLO, SEL1L3, CNTLN, ZIC1, MPRIP, SERINC5, LY75, CADM1, RAB11A, INTS6, MAPRE1, LRRC8D, CEP19, ZC3H6, REEP5, FAT4, CLEC4D, CCNG2, LRRC56, ACSL3, PPM1L, LCP1, MEX3D, CDS1,
GSE1, UBE2D2, N4BP2, GLYATL3, IL11, CISD2, FLVCR2, VDR, UBE2K, PSMG1, PTGFRN, PGCKA1, PKD2, DUSP7, RPGRIP1L, RHOQ, CELF5, PPP3R1, METTL8, ATAD2, NOL4, PRELID3B, CTCFL, DDX5, C6orf120,
NOVA1, TNS1, BAX, TNFRSF19, WASF2, CSNK1D, FZD3, MATN1, SLC7A8, PRKAA1, KCNJ3, CAB39, ATG13, KLHDC10, SP3, PPHLN1, AUTS2, ZBTB44, VPS26A, TIFAB, BCL2L13, FAM76B, BTF3L4, PLAT, STT3A,
EIF4H, HLTF, IPO11, KCMF1, TMX3, USP25, PLCXD3, ZFPM2, RAB7A, MGAT4B, INSM1, SIX4, BICRAL, SERTAD4, MBLAC2, PEX3, OSBPL11, IGF2BP3, CTDSPL2, NAP1L1, ETV1, NUP50, CCDC89, DCUN1D3, RAI14,
ZEB2, ZMIZ1, SIPA1L2, IRF1, CDK6, CELF3, EPDR1, CCNY, BRWD1, TNRC6C, NACC2, PHTF2, HEATR1, CLCN5, TBC1D12, GAS7, ANAPC16, KAT6A, HNRNPA2B1, ZNF200, GATAD1, ACVR2A, MBD2, XIAP, ZNF148,
NDC1, TAOK3, C9orf40, NOTCH2, WIPF1, HDAC4, SIK1, SCN1A, KCNG3, SPCS2, DLG3, SOX11, MAP2K4, ZNF322, DIAPH2, PPP2CA, MTPN, GJC1, FIGN, ALS2, CRPPA, RFXAP, ZFR, ARHGEF3, PTP4A1,
EXOC5, ENPEP, PPARGC1B, PPP2R5E, SELENOT, YIPF5, OTX2, STX7, FLRT2, MTDH, MTMR6, HOMER1, MIMS1, GULP1, TFDP2, THRAP3, ANKIB1, BLOC1S2, PAXBP1, CAPN7, ZFHX3, ANKRD17, NHLH2, KDM5A, MYO10,
EIF2S2, SLC7A11, GOLGA3, PDE4D, PHF21A, CD274, RIC8B, TMCC3, DPH6, LIMS1, ZFAND5, C2CD2, IKZF1, KLF3, IPO5, CUX1, CD44, CLCN4, L3MBTL4, HNRNPA3, PHLDA1, CREBZF, MAST4, C4orf46, ARHGAP26,
SCD5, DUSP9, G6PC1, KPNA4, STAG2, BCL9, TMTC1, BCLAF3, KCNQ5, ZNF518B, TGFB2, TRAK2, FRS2, PTCH1, SHISA2, ALG9, PTCD3, BRWD3, CSNK1G1, DOT1L, TENM1, ZMYND11, ONECUT2, SCN3A, INTS2,
GNAI3, TRAM2, ARHGEF6, PRDM10, SLC25A30, ANKRD22, TNKS, SYNCRIP, SLC31A1, MIER3, KMT2C, SETD1B, KCNN3, SRCIN1, USP46, PHIP, PTPRJ, RSBN1, MTCL2, ELAVL1, FBXO32, LPP, ATP6V0A2, LPIN1, GOPC,
TSHZ2, MAFG, ZBTB21, CHD7, RAB8B, MAF, PBX2, DSC3, MYT1L, DYNC1LI2, ZBTB34, ATXN7L1, SLC23A2, SLC5A3, UBASH3B, DCTN5, IKZF2, ULK2, MTPAP, FRMPD4, NCOA1, E2F3, ITIH5, SYT4, PARM1,
FAM53B, TNRC6B, TOR1AIP2, CACUL1, GATAD2B, MTMR3, MYO5A, PCGF3, GDNF, DENND1B, VAPA, MGAT4A, FAM168B, RUNX1T1, HBEGF, GPCPD1, IL6ST, MCTP2, SREK1IP1, QKI, FNDC3B, C11orf87, ING5, ZBTB39, MAP4K4,
BCL11B, PCNX1, CCDC50, DCUN1D5, THRB, DDHD1, CPLX2, TNPO1, ABCA5, KPNA1, SMAD4, NUS1, DOCK3, AP1S3, STRN, DCP1A, TCF4, IGF1, PURB, ACVR2B, RORA, CCDC71L, SHANK2, HS2ST1, ZNF831,
DNAJC3, KLHL3, PDE5A, GLIPR1, ARK2N, TEAD1, LIFR, CAPRIN1, USP37, MED1, LCOR, PRTG, C1orf21, NFIA, MED12L
